immunodeficiency 32B
Homo sapiens, GenCC gene-disease validity submissions

Identifier: MONDO:0009194

Genes (1):
- IRF8 (interferon regulatory factor 8): moderate (autosomal recessive, Ambry Genetics); strong (autosomal recessive, Labcorp Genetics (formerly Invitae)) PMID:21524210 PMID:25122610; moderate (autosomal recessive, Laboratory for Molecular Medicine); strong (autosomal recessive, PanelApp Australia) PMID:21524210 PMID:25122610
